# positive regulation of fatty acid metabolic process

Organism: Bos taurus
Source: Gene Ontology annotations
Aspect: biological process
Evidence codes: IBA biological aspect of ancestor; ISS sequence or structural similarity

Any process that activates or increases the frequency, rate or extent of the chemical reactions and pathways involving fatty acids.

Genes annotated directly (2):
- ADIPOQ (adiponectin, C1Q and collagen domain containing): involved in, ISS
- PPARG (peroxisome proliferator activated receptor gamma): involved in, IBA

Further genes annotated to more specific terms (23):
SIRT2, LEP, PRL, GDF15, APOA4, SLC45A3, KLHL25, PLA2G3, TWIST1, APOA5, PTGS2, MLXIPL, ABCD2, IRS1, PLIN5, LPGAT1, IRS2, KAT2B, MTLN, APOC2, CD74, GH1, IL1B

Identifier: GO:0045923
Synonyms: positive regulation of fatty acid metabolism; up regulation of fatty acid metabolic process; up-regulation of fatty acid metabolic process; upregulation of fatty acid metabolic process
Parent terms: is a regulation of fatty acid metabolic process; is a positive regulation of lipid metabolic process; is a positive regulation of small molecule metabolic process
Regulates: positively regulates fatty acid metabolic process
Child terms with annotated genes: positive regulation of fatty acid biosynthetic process (16); positive regulation of fatty acid oxidation (8)
